# Long face

Organism: Homo sapiens
Source: Human Phenotype Ontology gene annotations

Facial height (length) is more than 2 standard deviations above the mean (objective); or, an apparent increase in the height (length) of the face (subjective).

Genes with this phenotype in their diseases (272):
- SNAP29: CEDNIK syndrome (OMIM:609528, 7/7); CEDNIK syndrome (ORPHA:66631, very frequent)
- BCAS3: Hengel-Maroofian-Schols syndrome (OMIM:619641, 13/15)
- NKX6-2: spastic ataxia 8, autosomal recessive, with hypomyelinating leukodystrophy (OMIM:617560, 2/7)
- PQBP1: X-linked intellectual disability, Sutherland-Haan type (ORPHA:93950, occasional); X-linked intellectual disability, Porteous type (ORPHA:93945, frequent); X-linked intellectual disability, Golabi-Ito-Hall type (ORPHA:93947, very frequent); 1 more
- TTN: Autosomal recessive centronuclear myopathy (ORPHA:169186, occasional)
- HIRA: 22q11.2 deletion syndrome (ORPHA:567, frequent)
- FBN1: Marfan syndrome (OMIM:154700)
- ELFN1: Dursun-Ozgul neurodevelopmental syndrome (OMIM:621344, 2/2)
- GFPT1 (glutamine--fructose-6-phosphate transaminase 1): congenital myasthenic syndrome 4C (OMIM:608931)
- CAPRIN1: neurodevelopmental disorder with language impairment, autism, and attention deficit-hyperactivity disorder (OMIM:620782, 2/12)
- OFD1: Isolated Joubert syndrome (ORPHA:475, frequent); Orofaciodigital syndrome type 6 (ORPHA:2754, frequent)
- PRKACA (protein kinase cAMP-activated catalytic subunit alpha): cardioacrofacial dysplasia 1 (OMIM:619142, 1/2)
- ERCC8: Cockayne syndrome type 1 (ORPHA:90321, frequent); Cockayne syndrome type 2 (ORPHA:90322, frequent)
- TMEM218: Isolated Joubert syndrome (ORPHA:475, frequent)
- MOCS1: sulfite oxidase deficiency due to molybdenum cofactor deficiency type A (OMIM:252150)
- EXTL3 (exostosin like glycosyltransferase 3): Skeletal dysplasia-T-cell immunodeficiency-developmental delay syndrome (ORPHA:508533, occasional)
- FRYL: Pan-Chung-Bellen syndrome (OMIM:621049, 1/14)
- NKAP: intellectual developmental disorder, X-linked, syndromic, Hackmann-Di Donato type (OMIM:301039, 8/10)
- GP1BB: 22q11.2 deletion syndrome (ORPHA:567, frequent)
- SLC12A6: agenesis of the corpus callosum with peripheral neuropathy (OMIM:218000, 1/3)
- CEP120: Joubert syndrome with ocular anomaly (ORPHA:220493, frequent); Isolated Joubert syndrome (ORPHA:475, frequent)
- KANSL1: Koolen-de Vries syndrome (OMIM:610443, 14/22)
- SCN4A: congenital myopathy 22A, classic (OMIM:620351, 2/5); congenital myopathy 22B (OMIM:620369, 1/10)
- CEP290: Joubert syndrome with oculorenal defect (ORPHA:2318, frequent)
- KMT2B (lysine methyltransferase 2B): Dystonia 28 (ORPHA:589618, occasional)
- PIGK: neurodevelopmental disorder with hypotonia and cerebellar atrophy, with or without seizures (OMIM:618879)
- TPRKB: Galloway-Mowat syndrome 5 (OMIM:617731, 1/1)
- CPSF3: neurodevelopmental disorder with microcephaly, hypotonia, nystagmus, and seizures (OMIM:619876, 2/8)
- RNU4-2: neurodevelopmental disorder with hypotonia, brain anomalies, distinctive facies, and absent language (OMIM:620851, 5/50)
- KIAA0586: Isolated Joubert syndrome (ORPHA:475, frequent)
- NEDD4L: periventricular nodular heterotopia 7 (OMIM:617201, 1/7)
- SRCAP: developmental delay, hypotonia, musculoskeletal defects, and behavioral abnormalities (OMIM:619595)
- HACD1: Congenital fiber-type disproportion myopathy (ORPHA:2020, occasional)
- TPM2: Cap myopathy (ORPHA:171881, frequent); Congenital fiber-type disproportion myopathy (ORPHA:2020, occasional); Childhood-onset nemaline myopathy (ORPHA:171439, occasional)
- ZNF711: intellectual developmental disorder, X-linked 97 (OMIM:300803, 4/11)
- BCR: Distal 22q11.2 microdeletion syndrome (ORPHA:261330, occasional)
- ATAD3A: Ocular anomalies-axonal neuropathy-developmental delay syndrome (ORPHA:496790, occasional); Harel-Yoon syndrome (OMIM:617183, 2/8)
- UGGT1: Congenital disorder of glycosylation, type IICC (OMIM:621381, 6/6)
- ADAT3: Intellectual disability-strabismus syndrome (ORPHA:363528, occasional)
- TRAIP: Seckel syndrome 9 (OMIM:616777, 3/3)
- NBAS: short stature-optic atrophy-Pelger-Huët anomaly syndrome (OMIM:614800, 33/34)
- HNRNPK: Neurodevelopmental disorder-craniofacial dysmorphism-cardiac defect-skeletal anomalies syndrome due to a point mutation (ORPHA:453504, frequent); Au-Kline syndrome (OMIM:616580, 1/2); Neurodevelopmental disorder-craniofacial dysmorphism-cardiac defect-skeletal anomalies syndrome due to 9q21.3 microdeletion (ORPHA:352665, frequent)
- SLC2A10: Arterial tortuosity syndrome (ORPHA:3342, frequent); arterial tortuosity syndrome (OMIM:208050, 14/14)
- NEB: Childhood-onset nemaline myopathy (ORPHA:171439, occasional)
- GON4L: Li-Takada-Miyake syndrome (OMIM:621212, 3/3)
- ERCC1 (ERCC excision repair 1, endonuclease non-catalytic subunit): Cockayne syndrome type 2 (ORPHA:90322, frequent)
- TTC5: neurodevelopmental disorder with cerebral atrophy and variable facial dysmorphism (OMIM:619244, 1/8)
- SATB2: chromosome 2q32-q33 deletion syndrome (OMIM:612313); SATB2-associated syndrome due to a chromosomal rearrangement (ORPHA:251028, occasional); 2q32q33 deletion syndrome (ORPHA:251019, occasional)
- TONSL: SPONASTRIME dysplasia (ORPHA:93357, occasional)
- ANKRD11: 16q24.3 microdeletion syndrome (ORPHA:261250, occasional)
- PRKACB: cardioacrofacial dysplasia 2 (OMIM:619143, 2/4)
- SMAD3: aneurysm-osteoarthritis syndrome (OMIM:613795, 11/18); Aneurysm-osteoarthritis syndrome (ORPHA:284984, frequent)
- BCORL1: Shukla-Vernon syndrome (OMIM:301029, 1/5)
- SPEN: Radio-Tartaglia syndrome (OMIM:619312, 3/32)
- KDM2B: neurodevelopmental disorder with congenital cardiac defects and variable renal and ocular abnormalities (OMIM:621474, 2/8)
- B3GLCT: Peters plus syndrome (ORPHA:709, very frequent); Peters plus syndrome (OMIM:261540)
- COG3: congenital disorder of glycosylation, type IIbb (OMIM:620546, 1/4)
- FILIP1 (filamin A interacting protein 1): neuromuscular disorder, congenital, with dysmorphic facies (OMIM:620775, 3/5)
- ALKBH8: intellectual developmental disorder, autosomal recessive 71 (OMIM:618504, 2/7)
- UPF3B (UPF3B regulator of nonsense mediated mRNA decay): intellectual developmental disorder, X-linked, syndromic 14 (OMIM:300676, 6/11)
- RAPSN: congenital myasthenic syndrome 11 (OMIM:616326)
- SYNE1: Autosomal recessive myogenic arthrogryposis multiplex congenita (ORPHA:319332, occasional)
- RECQL4: rapadilino syndrome (OMIM:266280)
- MTM1: X-linked centronuclear myopathy (ORPHA:596, occasional); X-linked myotubular myopathy (OMIM:310400)
- STT3A: congenital disorder of glycosylation, type Iw, autosomal dominant (OMIM:619714, 3/16)
- HYLS1 (HYLS1 centriolar and ciliogenesis associated): Isolated Joubert syndrome (ORPHA:475, frequent)
- NRCAM: neurodevelopmental disorder with neuromuscular and skeletal abnormalities (OMIM:619833, 1/8)
- RNU2-2: developmental and epileptic encephalopathy 119 (OMIM:621304, 1/1)
- MYPN: Cap myopathy (ORPHA:171881, frequent); Childhood-onset nemaline myopathy (ORPHA:171439, occasional)
- DOCK3: neurodevelopmental disorder with impaired intellectual development, hypotonia, and ataxia (OMIM:618292, 1/2)
- B9D2: Isolated Joubert syndrome (ORPHA:475, frequent)
- ALG12 (ALG12 alpha-1,6-mannosyltransferase): ALG12-CDG (ORPHA:79324, occasional)
- STEEP1: intellectual developmental disorder, X-linked 107 (OMIM:301013, 5/6)
- EYA1: branchiootorenal syndrome 1 (OMIM:113650); Otofaciocervical Syndrome 1 (OMIM:166780, 1/1)
- TET3: Beck-Fahrner syndrome (OMIM:618798, 5/10)
- MDGA2: developmental and epileptic encephalopathy 122 (OMIM:621608, 1/8)
- TBCB: neurodevelopmental disorder with behavioral abnormalities and childhood-onset spastic paraplegia (OMIM:621382, 2/8)
- RPGRIP1L: Joubert syndrome with renal defect (ORPHA:220497, frequent); Joubert syndrome with hepatic defect (ORPHA:1454, frequent)
- CHRNB1: congenital myasthenic syndrome 2A (OMIM:616313, 1/1)
- PHF8: X-linked intellectual disability, Siderius type (ORPHA:85287, very frequent); intellectual developmental disorder, X-linked, syndromic, Siderius type (OMIM:300263, 4/4)
- GALNT2: congenital disorder of glycosylation, type iit (OMIM:618885)
- JMJD1C: 22q11.2 deletion syndrome (ORPHA:567, frequent)
- RREB1: 22q11.2 deletion syndrome (ORPHA:567, frequent)
- CLCN4: intellectual disability, X-linked 49 (OMIM:300114); CLCN4-related X-linked intellectual disability syndrome (ORPHA:485350, very rare)
- NHS (NHS actin remodeling regulator): Nance-Horan syndrome (OMIM:302350); Nance-Horan syndrome (ORPHA:627, very frequent)
- IFT74: Isolated Joubert syndrome (ORPHA:475, frequent)
- KIF7: Orofaciodigital syndrome type 6 (ORPHA:2754, frequent)
- HIVEP2: intellectual developmental disorder, autosomal dominant 43 (OMIM:616977, 1/6)
- SETBP1: intellectual developmental disorder, autosomal dominant 29 (OMIM:616078, 1/6)
- DYRK1A: DYRK1A-related intellectual disability syndrome (OMIM:614104, 1/2)
- CBY1 (chibby 1, beta catenin antagonist): Isolated Joubert syndrome (ORPHA:475, frequent)
- MID2: intellectual developmental disorder, X-linked 101 (OMIM:300928, 4/6)
- TSHZ3: 19q13.11 microdeletion syndrome (ORPHA:217346, frequent)
- ITGA7: Congenital fiber-type disproportion myopathy (ORPHA:2020, occasional)
- COL3A1: polymicrogyria with or without vascular-type Ehlers-Danlos syndrome (OMIM:618343)
- MAPRE2: skin creases, congenital symmetric circumferential, 2 (OMIM:616734, 1/4)
- TCF20: developmental delay with variable intellectual impairment and behavioral abnormalities (OMIM:618430)
- SIN3A: chromosome 15q24 deletion syndrome (OMIM:613406, 2/2); 15q24 microdeletion syndrome (ORPHA:94065, occasional)
- AKT1: Proteus syndrome (ORPHA:744, occasional); Proteus syndrome (OMIM:176920)
- TCTN3: Isolated Joubert syndrome (ORPHA:475, frequent); Orofaciodigital syndrome type 6 (ORPHA:2754, frequent)
- CEP57: mosaic variegated aneuploidy syndrome 2 (OMIM:614114, 1/1)
- MAP2K1: Cardiofaciocutaneous syndrome (ORPHA:1340, very frequent)
- DHX30: neurodevelopmental disorder with severe motor impairment and absent language (OMIM:617804, 1/12)
- BORCS8: neurodegeneration, infantile-onset, with optic atrophy and brain abnormalities (OMIM:620987, 2/4)
- MGP: Keutel syndrome (ORPHA:85202, very frequent); Keutel syndrome (OMIM:245150)
- DDX3X: intellectual disability, X-linked 102 (OMIM:300958)
- TMEM231: Joubert syndrome with oculorenal defect (ORPHA:2318, frequent); Orofaciodigital syndrome type 6 (ORPHA:2754, frequent)
- CTCF: CTCF-related neurodevelopmental disorder (OMIM:615502, 1/46)
- ATG7: spinocerebellar ataxia, autosomal recessive 31 (OMIM:619422, 3/12)
- ANKH: craniometaphyseal dysplasia, autosomal dominant (OMIM:123000, 1/1)
- POU4F1: Non-progressive cerebellar ataxia with intellectual disability (ORPHA:314647, frequent)
- CC2D2A: Joubert syndrome with oculorenal defect (ORPHA:2318, frequent); Joubert syndrome with hepatic defect (ORPHA:1454, frequent)
- GPR101: Acromegaly (ORPHA:963, very frequent)
- AP1S2: Fried syndrome (ORPHA:85335, frequent); X-linked intellectual disability-hypotonia-facial dysmorphism-aggressive behavior syndrome (ORPHA:85329, very frequent); syndromic X-linked intellectual disability 5 (OMIM:304340)
- WSB2: Luo-Agrawal neurodevelopmental syndrome (OMIM:621552, 1/4)
- LETM1: neurodegeneration, childhood-onset, with multisystem involvement due to mitochondrial dysfunction (OMIM:620089, 1/18)
- TNNT1: nemaline myopathy 5C, autosomal dominant (OMIM:620389, 2/11)
- WNT7A: phocomelia, Schinzel type (OMIM:276820, 2/3)
- XRCC4: short stature, microcephaly, and endocrine dysfunction (OMIM:616541)
- TSPAN7 (tetraspanin 7): intellectual developmental disorder, X-linked 58 (OMIM:300210, 1/1)
- PCGF2: turnpenny-fry syndrome (OMIM:618371, 7/15)
- KCNK9: Birk-Barel syndrome (OMIM:612292, 8/19)
- FEM1B: neurodevelopmental disorder with behavioral, ear, and skeletal abnormalities (OMIM:621263, 1/1)
- MMACHC: Methylmalonic acidemia with homocystinuria, type cblC (ORPHA:79282, very rare); methylmalonic aciduria and homocystinuria type cblC (OMIM:277400)
- FRA10AC1: neurodevelopmental disorder with growth retardation, dysmorphic facies, and corpus callosum abnormalities (OMIM:620113, 4/5)
- APC: 5q22 microdeletion syndrome (ORPHA:261584, frequent)
- B9D1: Isolated Joubert syndrome (ORPHA:475, frequent)
- INPP5E: Joubert syndrome with ocular anomaly (ORPHA:220493, frequent); Isolated Joubert syndrome (ORPHA:475, frequent); Joubert syndrome with hepatic defect (ORPHA:1454, frequent)
- MEIS2 (Meis homeobox 2): Cleft palate-congenital heart defect-intellectual disability syndrome due to 15q14 microdeletion (ORPHA:261190, occasional)
- ASXL1: Bohring-Opitz syndrome (OMIM:605039)
- MKS1: Joubert syndrome with ocular anomaly (ORPHA:220493, frequent); Isolated Joubert syndrome (ORPHA:475, frequent)
- GRIN1: neurodevelopmental disorder with or without hyperkinetic movements and seizures, autosomal dominant (OMIM:614254, 3/4)
- POC1A: short stature-onychodysplasia-facial dysmorphism-hypotrichosis syndrome (OMIM:614813)
- PPFIA3: PPFIA3-related neurodevelopmental disorder (OMIM:621122, 1/1)
- C12orf57: temtamy syndrome (OMIM:218340)
- TAF1: X-linked intellectual disability-global development delay-facial dysmorphism-sacral caudal remnant syndrome (ORPHA:480907, frequent); intellectual developmental disorder, X-linked, syndromic 33 (OMIM:300966, 7/10)
- KBTBD13: Childhood-onset nemaline myopathy (ORPHA:171439, occasional)
- BRAF: Cardiofaciocutaneous syndrome (ORPHA:1340, very frequent)
- SUFU: Isolated Joubert syndrome (ORPHA:475, frequent)
- ATP7A: occipital horn syndrome (OMIM:304150)
- RIC1: Catifa syndrome (OMIM:618761, 6/8)
- PPP1R12A: genitourinary and/or brain malformation syndrome (OMIM:618820, 1/12)
- SGCG: Gamma-sarcoglycan-related limb-girdle muscular dystrophy R5 (ORPHA:353, occasional)
- RPL10: X-linked intellectual disability-cerebellar hypoplasia-spondylo-epiphyseal dysplasia syndrome (ORPHA:459070, occasional)
- UBAP2L: neurodevelopmental disorder with impaired language, behavioral abnormalities, and dysmorphic facies (OMIM:620494, 2/2)
- CEP104: Isolated Joubert syndrome (ORPHA:475, frequent)
- FGF3: deafness with labyrinthine aplasia, microtia, and microdontia (OMIM:610706); Otodental syndrome (ORPHA:2791, frequent); Deafness with labyrinthine aplasia, microtia, and microdontia (ORPHA:90024, frequent)
- OCRL: Oculocerebrorenal syndrome of Lowe (ORPHA:534, frequent)
- NSD1: Sotos syndrome (ORPHA:821, frequent); Sotos syndrome (OMIM:117550, 3/4)
- PPP2R5D: Houge-Janssens syndrome type 1 (ORPHA:457279, occasional)
- ACTA1: congenital myopathy 2c, severe infantile, autosomal dominant (OMIM:620278, 1/3); Congenital fiber-type disproportion myopathy (ORPHA:2020, occasional); Childhood-onset nemaline myopathy (ORPHA:171439, occasional)
- TBX1: 22q11.2 deletion syndrome (ORPHA:567, frequent)
- NPHP1: Joubert syndrome with renal defect (ORPHA:220497, frequent)
- HNRNPH1: neurodevelopmental disorder with craniofacial dysmorphism and skeletal defects (OMIM:620083, 1/1)
- TPM3: Cap myopathy (ORPHA:171881, frequent); Congenital fiber-type disproportion myopathy (ORPHA:2020, occasional); congenital myopathy 4A, autosomal dominant (OMIM:255310); 2 more
- TMEM147: neurodevelopmental disorder with facial dysmorphism, absent language, and pseudo-pelger-huet anomaly (OMIM:620075, 4/22)
- PURA: PURA-related severe neonatal hypotonia-seizures-encephalopathy syndrome due to a point mutation (ORPHA:438216, occasional)
- ARL13B: Isolated Joubert syndrome (ORPHA:475, frequent)
- PDE6D (phosphodiesterase 6D): Isolated Joubert syndrome (ORPHA:475, frequent); Orofaciodigital syndrome type 6 (ORPHA:2754, frequent)
- TOGARAM1: Isolated Joubert syndrome (ORPHA:475, frequent)
- OTUD6B: intellectual developmental disorder with dysmorphic facies, seizures, and distal limb anomalies (OMIM:617452); Early-onset seizures-distal limb anomalies-facial dysmorphism-global developmental delay syndrome (ORPHA:505237, frequent)
- FAM149B1: Orofaciodigital syndrome type 6 (ORPHA:2754, frequent)
- MOCS2: sulfite oxidase deficiency due to molybdenum cofactor deficiency type B1 (OMIM:252160)
- PCDHGC4: neurodevelopmental disorder with poor growth and skeletal anomalies (OMIM:619880, 2/19)
- STRADA: polyhydramnios, megalencephaly, and symptomatic epilepsy (OMIM:611087, 16/16)
- MYH3: Autosomal recessive multiple pterygium syndrome (ORPHA:2990, frequent)
- RUSC2: intellectual developmental disorder, autosomal recessive 61 (OMIM:617773, 2/3)
- CRKL: Distal 22q11.2 microdeletion syndrome (ORPHA:261330, occasional)
- CAMTA1: Non-progressive cerebellar ataxia with intellectual disability (ORPHA:314647, frequent); cerebellar dysfunction with variable cognitive and behavioral abnormalities (OMIM:614756)
- COMT: 22q11.2 deletion syndrome (ORPHA:567, frequent)
- POLA1: X-linked intellectual disability, van Esch type (OMIM:301030, 1/9)
- CUX1: global developmental delay with or without impaired intellectual development (OMIM:618330, 1/9)
- MYL2: Congenital fiber-type disproportion myopathy (ORPHA:2020, occasional)
- UFD1: 22q11.2 deletion syndrome (ORPHA:567, frequent)
- ASPH (aspartate beta-hydroxylase): facial dysmorphism-lens dislocation-anterior segment abnormalities-spontaneous filtering blebs syndrome (OMIM:601552, 6/7)
- NONO: intellectual developmental disorder, X-linked, syndromic 34 (OMIM:300967, 4/4); Macrocephaly-intellectual disability-left ventricular non compaction syndrome (ORPHA:466791, frequent)
- SMAD2 (SMAD family member 2): Loeys-Dietz syndrome 6 (OMIM:619656, 1/1); congenital heart defects, multiple types, 8, with or without heterotaxy (OMIM:619657, 1/4)
- SCUBE3: short stature, facial dysmorphism, and skeletal anomalies with or without cardiac anomalies 2 (OMIM:619184, 14/14)
- TCTN2: Isolated Joubert syndrome (ORPHA:475, frequent)
- ASXL2: Shashi-Pena syndrome (OMIM:617190, 2/6)
- IFT56: biliary, renal, neurologic, and skeletal syndrome (OMIM:619534, 1/6)
- KDM6B: neurodevelopmental disorder with coarse facies and mild distal skeletal abnormalities (OMIM:618505, 1/1)
- MSL2: Karayol-Borroto-Haghshenas neurodevelopmental syndrome (OMIM:620985, 3/25)
- CSPP1: Isolated Joubert syndrome (ORPHA:475, frequent)
- TCTN1: Isolated Joubert syndrome (ORPHA:475, frequent)
- DDR2: warburg-cinotti syndrome (OMIM:618175, 4/6)
- BCOR: microphthalmia, syndromic 2 (OMIM:300166)
- VMA22: CCDC115-CDG (OMIM:616828, occasional)
- PAK1: intellectual developmental disorder with macrocephaly, seizures, and speech delay (OMIM:618158, 2/2)
- NSUN2 (NOP2/Sun RNA methyltransferase 2): intellectual developmental disorder, autosomal recessive 5 (OMIM:611091)
- EIF2S3: MEHMO syndrome (OMIM:300148)
- CHRNE: congenital myasthenic syndrome 4C (OMIM:608931)
- CCDC174: severe hypotonia-psychomotor developmental delay-strabismus-cardiac septal defect syndrome (OMIM:616816)
- OPHN1 (oligophrenin 1): intellectual developmental disorder, X-linked, syndromic, Billuart type (OMIM:300486)
- SEC24C: 22q11.2 deletion syndrome (ORPHA:567, frequent)
- MAPK1: Distal 22q11.2 microdeletion syndrome (ORPHA:261330, occasional)
- MAP2K2: cardiofaciocutaneous syndrome 4 (OMIM:615280, 2/2); Cardiofaciocutaneous syndrome (ORPHA:1340, very frequent)
- SLC6A8: creatine transporter deficiency (OMIM:300352)
- NSDHL: CK syndrome (ORPHA:251383, very frequent); CK syndrome (OMIM:300831)
- KLHL41: Childhood-onset nemaline myopathy (ORPHA:171439, occasional)
- ADNP: ADNP-related multiple congenital anomalies - intellectual disability - autism spectrum disorder (OMIM:615873, 1/10)
- PMM2: PMM2-CDG (ORPHA:79318, frequent)
- SETD2: Luscan-Lumish syndrome (OMIM:616831)
- INPP4A: neurodevelopmental disorder with growth impairment, quadriparesis, and poor or absent speech (OMIM:621354, 1/1)
- PIGU: glycosylphosphatidylinositol biosynthesis defect 21 (OMIM:618590, 3/5)
- SLF2: Atelis syndrome 1 (OMIM:620184, 2/7)
- APC2: Sotos syndrome (ORPHA:821, frequent); intellectual developmental disorder, autosomal recessive 74 (OMIM:617169, 2/2)
- EEFSEC: neurodevelopmental disorder with progressive spasticity and brain abnormalities (OMIM:621102, 1/1)
- TMEM216: Joubert syndrome with oculorenal defect (ORPHA:2318, frequent); Orofaciodigital syndrome type 6 (ORPHA:2754, frequent)
- AHI1: Joubert syndrome with ocular anomaly (ORPHA:220493, frequent); Isolated Joubert syndrome (ORPHA:475, frequent)
- SIX1: branchiootorenal syndrome 1 (OMIM:113650)
- HERC1: macrocephaly, dysmorphic facies, and psychomotor retardation (OMIM:617011, 2/2); Megalencephaly-severe kyphoscoliosis-overgrowth syndrome (ORPHA:457359, very frequent)
- CLCN3: neurodevelopmental disorder with hypotonia and brain abnormalities (OMIM:619512, 1/9)
- SMS: X-linked intellectual disability, Snyder type (ORPHA:3063, frequent)
- KATNIP: Isolated Joubert syndrome (ORPHA:475, frequent)
- FBXO11: intellectual developmental disorder with dysmorphic facies and behavioral abnormalities (OMIM:618089, 2/20)
- CHAMP1: neurodevelopmental disorder with hypotonia, impaired language, and dysmorphic features (OMIM:616579, 3/5)
- MAN1B1: MAN1B1-CDG (ORPHA:397941, very rare); Rafiq syndrome (OMIM:614202, 2/9)
- TLK2: intellectual developmental disorder, autosomal dominant 57 (OMIM:618050)
- EBF3: hypotonia, ataxia, and delayed development syndrome (OMIM:617330, 5/8)
- TMEM237: Joubert syndrome with renal defect (ORPHA:220497, frequent); Isolated Joubert syndrome (ORPHA:475, frequent); Joubert syndrome with oculorenal defect (ORPHA:2318, frequent)
- SLC9A7: intellectual developmental disorder, X-linked 108 (OMIM:301024, 2/5)
- TMEM67: Isolated Joubert syndrome (ORPHA:475, frequent); Joubert syndrome with hepatic defect (ORPHA:1454, frequent)
- PRDX1: methylmalonic aciduria and homocystinuria type cblC (OMIM:277400)
- ERCC4: Cockayne syndrome type 1 (ORPHA:90321, frequent)
- EFEMP1: cutis laxa, autosomal recessive, type 1d (OMIM:620780, 3/3)
- SPEG: Autosomal recessive centronuclear myopathy (ORPHA:169186, occasional)
- TMEM138: Joubert syndrome with oculorenal defect (ORPHA:2318, frequent)
- PYROXD1: myofibrillar myopathy 8 (OMIM:617258, 4/9)
- RYR1 (ryanodine receptor 1): Autosomal recessive centronuclear myopathy (ORPHA:169186, occasional)
- CEP41 (centrosomal protein 41): Joubert syndrome with ocular anomaly (ORPHA:220493, frequent); Isolated Joubert syndrome (ORPHA:475, frequent)
- KIAA0753: Isolated Joubert syndrome (ORPHA:475, frequent); Orofaciodigital syndrome type 6 (ORPHA:2754, frequent)
- KAT6A: autosomal dominant intellectual disability-craniofacial anomalies-cardiac defects syndrome (OMIM:616268, 4/5)
- MSTO1: mitochondrial myopathy-cerebellar ataxia-pigmentary retinopathy syndrome (OMIM:617675); Mitochondrial myopathy-cerebellar ataxia-pigmentary retinopathy syndrome (ORPHA:502423, frequent)
- CDC42BPB: Chilton-Okur-Chung neurodevelopmental syndrome (OMIM:619841, 1/14)
- CHRNG: autosomal recessive multiple pterygium syndrome (OMIM:265000); Autosomal recessive multiple pterygium syndrome (ORPHA:2990, frequent)
- FMR1: Fragile X syndrome (ORPHA:908, frequent); fragile X syndrome (OMIM:300624, 5/13)
- TGFB3: Rienhoff syndrome (OMIM:615582, 4/43)
- NF1: Neurofibromatosis type 1 due to NF1 mutation or intragenic deletion (ORPHA:363700, occasional)
- ACBD6 (acyl-CoA binding domain containing 6): neurodevelopmental disorder with progressive movement abnormalities (OMIM:620785, 1/45)
- ERCC6: Cockayne syndrome type 1 (ORPHA:90321, frequent); Cockayne syndrome type 2 (ORPHA:90322, frequent)
- UBE3B: oculocerebrofacial syndrome, Kaufman type (OMIM:244450); Oculocerebrofacial syndrome, Kaufman type (ORPHA:2707, frequent)
- SELENON: Congenital fiber-type disproportion myopathy (ORPHA:2020, occasional)
- SLC9A6: Christianson syndrome (OMIM:300243); Christianson syndrome (ORPHA:85278, very frequent)
- SMC5: Atelis syndrome 2 (OMIM:620185, 1/4)
- NFIB: macrocephaly, acquired, with impaired intellectual development (OMIM:618286)
- MUSK: congenital myasthenic syndrome 4C (OMIM:608931)
- MAP3K20: Congenital fiber-type disproportion myopathy (ORPHA:2020, occasional)
- ARVCF: 22q11.2 deletion syndrome (ORPHA:567, frequent)
- ARMC9 (armadillo repeat containing 9): Isolated Joubert syndrome (ORPHA:475, frequent)
- BRWD3: intellectual developmental disorder, X-linked 93 (OMIM:300659, 3/10)
- PBX1: congenital anomalies of kidney and urinary tract syndrome with or without hearing loss, abnormal ears, or developmental delay (OMIM:617641)
- BIN1 (bridging integrator 1): myopathy, centronuclear, 2 (OMIM:255200, occasional); Autosomal recessive centronuclear myopathy (ORPHA:169186, occasional)
- KRAS: Cardiofaciocutaneous syndrome (ORPHA:1340, very frequent)
- MED12: blepharophimosis - intellectual disability syndrome, MKB type (OMIM:300895, 1/5); intellectual developmental disorder, X-linked, syndromic, Lujan-Fryns type (OMIM:309520, 7/7)
- ZNF423: Joubert syndrome with oculorenal defect (ORPHA:2318, frequent)
- AIP (AHR interacting HSP90 co-chaperone): Acromegaly (ORPHA:963, very frequent)
- SLC16A2: Allan-Herndon-Dudley syndrome (ORPHA:59, frequent)
- TOPORS (TOP1 binding arginine/serine rich protein, E3 ubiquitin ligase): Orofaciodigital syndrome type 6 (ORPHA:2754, frequent)
- PTBP1: STAD syndrome (OMIM:621495, 4/26)
- PIBF1: Isolated Joubert syndrome (ORPHA:475, frequent)
- NFIX: 19p13.3 microduplication syndrome (ORPHA:447980, frequent); Malan overgrowth syndrome (OMIM:614753, 4/5)
- HUWE1: intellectual developmental disorder, X-linked, syndromic, Turner type (OMIM:309590, 12/27)
- ZFX: intellectual developmental disorder, X-linked, syndromic 37 (OMIM:301118, 4/18)
- MRAS: Noonan syndrome 11 (OMIM:618499, 1/2)
- SYNGAP1: SYNGAP1-related developmental and epileptic encephalopathy (ORPHA:544254, occasional)
- ARL3: Isolated Joubert syndrome (ORPHA:475, frequent)
- SLC4A10: neurodevelopmental disorder with hypotonia and characteristic brain abnormalities (OMIM:620746, 1/5)
- CPLANE1: Isolated Joubert syndrome (ORPHA:475, frequent); Orofaciodigital syndrome type 6 (ORPHA:2754, frequent)
- GTF3C3: neurodevelopmental disorder with dysmorphic facies, brain anomalies, and seizures (OMIM:621201, 1/1)
- SOX6: Tolchin-Le Caignec syndrome (OMIM:618971, 1/19)
- RAB39B: intellectual developmental disorder, X-linked 72 (OMIM:300271)

Genes in whose patients this phenotype was looked for and not seen (3):
- EMILIN1 (elastin microfibril interfacer 1): arterial tortuosity-bone fragility syndrome (OMIM:620908, 0/6)
- LRRC7 (leucine rich repeat containing 7): autosomal dominant intellectual developmental disorder 77 (OMIM:621415, 0/7)
- SETD2 : autosomal dominant intellectual developmental disorder 70 (OMIM:620157, 0/3); Rabin-Pappas syndrome (OMIM:620155, 0/12)

Identifier: HP:0000276
Synonyms: Elongation of face; Increased height of face; Increased length of face; Increased vertical dimension of face; Long facies; Vertical elongation of face
Parent terms: is a Large face
